Organism: Rattus norvegicus
Source: Gene Ontology annotations
Aspect: cellular component
Further genes annotated only to more specific terms: 4133
Evidence codes: EXP inferred from experiment; IBA biological aspect of ancestor; IDA direct assay; IEA electronic annotation; ISO sequence orthology; ISS sequence or structural similarity; NAS non-traceable author statement

Genes annotated directly (16):
- Taar1 (trace-amine-associated receptor 1): is active in, ISO | located in, ISS; IEA; ISO
- Rab38 (RAB38, member RAS oncogene family): is active in, IBA | located in, IEA
- Stx12 (syntaxin 12): is active in, IBA | located in, IEA
- Slc50a1 (solute carrier family 50 member 1): located in, IDA PMID:14991772; IEA
- Slc6a4 (solute carrier family 6 member 4): located in, NAS PMID:10716733; IDA PMID:16870614; IEA; ISO
- Rheb (Ras homolog, mTORC1 binding): is active in, ISS; ISO | located in, ISS; IEA
- Pip5k1c (phosphatidylinositol-4-phosphate 5-kinase type 1 gamma): located in, EXP PMID:12847086; IEA
- Gabarap (GABA type A receptor-associated protein): located in, EXP PMID:11461150; IEA
- Rnf34 (ring finger protein 34): located in, EXP PMID:12859687; IEA
- Trarg1 (trafficking regulator of GLUT4 (SLC2A4) 1): located in, EXP PMID:26240143; IEA; ISO
- Slc2a4 (solute carrier family 2 member 4): is active in, IBA | located in, EXP PMID:26240143; ISS; IEA; ISO
- Slc22a3 (solute carrier family 22 member 3): located in, IDA PMID:27659446; IEA; ISO
- Slc27a1 (solute carrier family 27 member 1): located in, EXP PMID:15848183; IEA
- Trpv2 (transient receptor potential cation channel, subfamily V, member 2): located in, IDA PMID:14991772
- Map1lc3b (microtubule-associated protein 1 light chain 3 beta): located in, EXP PMID:11060023; IEA; ISO
- Chp1 (calcineurin-like EF-hand protein 1): located in, EXP PMID:15312048; IEA

Genes annotated directly: is active in, IBA (65):
Rab21 Bpnt2 Stx5 Ift22 Stx1b Poglut3 Rab23 Stx2 Tmx1 Stx11 Rab29 Rab18 Stx7 Nrbp2 Cyb5d2 Rab5c Tex28 Rab1a Cdk5rap3 Pgrmc1 Agpat4 Rab5b Chid1 Rab17 Agpat3
Rab28 Stx6 Rab5a Rab5al1 Vma12 Vmp1 Pld3 Tmx4 Lrpap1 Stx17 Rab14 Tmem230 Stx8 Rab1b Wls Dnajc1 Rab43 Lclat1 Rab6b Tmcc2 Ssr4 Ttc9 Rab20 Mospd2 Rab19
Nenf Poglut2 Fkbp8 Clptm1l Stx4 Poglut1 Rab31 Stx3 Syvn1 Stx1a Alg2 Rabl2 Rab6a Pgrmc2 Rabl3

Genes annotated directly: located in, IEA (193):
Slc35b4 Apip Ptges2 Lman1l Ndfip1 Cdc42ep2 Rhod Mtmr1 Vamp7 Npdc1 Slc22a21 Traf3ip3 Pigr Golt1b Snx32 Yipf4l1 Ankrd27 Cnmd Sipa1 Tor1a Adam22 Galntl5 Ildr1 Kcnq1 Pcsk5
Atp8b4 Laptm4a Atp8b3 Cpe Atp6ap1 Mtmr4 Slc35f1 Yipf7 Gca Abca16 Lrp5 Rab27b Atp2c1 Sytl1 Cltc Snap47 Atr Sphk2 Ndfip2 Osbpl5 Jak2 Tor1b Lnpep Abca14 Lrp1b
Atp8b2 ENSRNOG00000066432 Slc37a2 Mmgt2 Atp9b Creg2 Smpd5 Glce Igf2r Abca15 Apbb1ip Atp6v1g2 Ccdc136 Pef1 Rhbdf2 Pard3b Cdc42ep4 Pip5k1b Ncstn Sft2d2 M6pr Calr Pjvk Laptm5 Whamm
Sppl3 Vti1b Ap4s1 LOC102553980 Sft2d3 Nherf1 Snx6 Pard3 Rnft1 Atp11b Atp10b Slc7a14 Sft2d1 Creg1 Rab33b Atp2c2 Rab32 Abcg1 Golt1a Sri Rab33a Dysf Ap1g2 Fig4 Pgap3
Pak2 Gkn1 Dock9 Rhof Mppe1 Mfsd8 Nxf2 Vma22 Tor4a Snx11 Vps18 ENSRNOG00000063623 Aplp2 Abca17 Ica1l Tlr8 Diras3 Grip1 Fndc3b Ap2b1 Pak3 Abca3 Aig1 Yipf4 Sec22b
Atp6ap1l Pak1 Slc37a4 Picalm Ergic3 Rap2b Yipf5 Ica1 Tor1aip2 Atp10d Atp9a Ergic1 Mbtps2 Slc27a4 Rhbdf1 Ubiad1 Atp8b5 Clint1 Vamp5 Usp32 Syt7 Adam15 Zfyve27 Mpdz Ergic2
Ildr2 Nherf2 Pi4kb Jak1 Dram1 Tmem63a Mmgt1 Vti1a Yipf2 Tm7sf2 Ppp1r14c Rnd2 Snx10 Notch1 Fndc3a Rab27a Faf1 Pld1 Cdc42ep1 Ndufa7 App Spns2 Atp10a Mmd2 Pcsk7
Cdc42ep3 Sytl3 Pitpnm3 Entpd3 Jak3 Npc1 Rab44 Slc35f2 Vps39 Lman1 Lrp13 Tgfbrap1 Minar2 Gask1a Nos1 Yipf1 Arhgap32 Rnf186

Genes annotated directly: located in, ISO (19):
- Rnasek (ribonuclease K)
- Pdcd1lg2 (programmed cell death 1 ligand 2)
- Drd1 (dopamine receptor D1)
- Bik (BCL2-interacting killer)
- Cdan1 (codanin 1)
- Lars1 (leucyl-tRNA synthetase 1)
- Slc26a9 (solute carrier family 26 member 9)
- Slc11a2 (solute carrier family 11 member 2)
- Sptbn1 (spectrin, beta, non-erythrocytic 1)
- Cd274 (CD274 molecule)
- Trpc2 (transient receptor potential cation channel subfamily C member 2)
- Atp8a1 (ATPase phospholipid transporting 8A1)
- Bacc1 (BPTF associated chromatin complex component 1)
- Arf1 (ARF GTPase 1)
- Gdpd5 (glycerophosphodiester phosphodiesterase domain containing 5)
- Snx18 (sorting nexin 18)
- Mtor (mechanistic target of rapamycin kinase)
- Mcf2l (MCF.2 cell line derived transforming sequence-like)
- Xndc1n (XRCC1 N-terminal domain containing 1, N-terminal like)

Genes annotated directly: located in, ISS; IEA; ISO (7):
Map1lc3a Prkcd Tmem41b Rnf167 Rufy3 Dnm1l Itsn1

Genes annotated directly: located in, IEA; ISO (11):
- Sec23b (SEC23 B, COPII component)
- Nbea (neurobeachin)
- Rac3 (Rac family small GTPase 3)
- Nrbp1 (nuclear receptor binding protein 1)
- Camk1g (calcium/calmodulin-dependent protein kinase IG)
- Kras (KRAS proto-oncogene, GTPase)
- Slc2a10 (solute carrier family 2 member 10)
- Ccdc25 (coiled-coil domain containing 25)
- Lztr1 (leucine zipper like post translational regulator 1)
- Mtmr7 (myotubularin related protein 7)
- Chmp1a (charged multivesicular body protein 1A)

Genes annotated directly: located in, ISS; IEA (4):
Laptm4b Pals1 Rhebl1 Trim23

GO term: endomembrane system
A collection of membranous structures involved in transport within the cell. The main components of the endomembrane system are endoplasmic reticulum, Golgi bodies, vesicles, cell membrane and nuclear envelope. Members of the endomembrane system pass materials through each other or though the use of vesicles.
Identifier: GO:0012505
Parent terms: is a cellular anatomical structure
Child terms with annotated genes: nuclear envelope (496); endosome (1020); endoplasmic reticulum (1987); Golgi apparatus (1392); clathrin-coated pit (72); transport vesicle (489); secretory granule (497); retromer complex (24); nuclear outer membrane-endoplasmic reticulum membrane network (1264); spine apparatus (9); omegasome (5)
